Organism: Homo sapiens
Source: Harmonizome dataset GDSC Cell Line Gene Expression Profiles
Set type: cell line
Association: gene-cell line associations by differential expression of gene across cell lines
Measurement: gene expression by microarray

High expression (201):
UBE2M, TRIM28, CHMP2A, MZF1, PNKP, ZNF8, ZNF544, PLEKHF1, SOX15, NRBP1, TK1, PSMA1, ZNF324, CAT, CAPN1, SNX17, DNAH2, PSMB6, RPS5, KCMF1, CDH18, POP4, HSPBP1, SSRP1, CAD,
DDX6, ALOX12, TRIM44, TBL3, IVD, COMMD9, GPN1, ATP2A2, GLTP, PTPRS, GTF3C2, ZNF274, C1QA, NUDT15, CYFIP1, MICALL2, KRT4, HIC1, RAD9A, KRT13, PRKD2, FBXO3, GSDMD, CCNF, CLDN8,
CENPA, ECHS1, NUDT1, NAT10, PACSIN3, IL17RC, PANK4, CEP112, UPK1B, MYL2, SHPK, OR3A1, PRRG2, TRIM29, KRT14, SULT2A1, EIF2B4, KIF20A, NR1I3, PIDD1, ZNF329, RUVBL2, ATP1B3, BIRC5, RBMS2,
SARS2, BAD, EPB41L1, CDC20, CCN6, NR6A1, TIMM8B, KRT5, ACADVL, KRT24, GPX3, POLR2L, DGKG, KIF13A, KIFC1, BMS1, SH3BP1, BZW2, MPRIP, H2AX, RAB1B, PEX14, RBMXL2, ZNF324B, MINK1,
MAPK13, KIF3B, MC2R, CYP2A13, RALY, RAC1, LRRC3, SLC27A5, ABCC5, FGFR3, HDLBP, MKI67, TALDO1, KPNA1, BCL7C, FAABTP, PLCD1, DPP3, SCARA3, HFE, AURKB, PRDM9, ISOC2, SIX2, CELA2A,
TAF10, MVK, PLSCR3, ANXA11, ZBTB7C, PXMP2, OGFOD2, ICMT, PDLIM1, INHBC, PCYT1B, MCHR1, JUNB, DUOX1, PYCR3, TOLLIP, BAAT, CNTF, PEX10, CDC6, CTNND1, DRC3, LFNG, MTCH2, PRKCZ,
DUSP9, TRPV4, SLC7A8, SIGLEC1, CALML5, PSMD2, CYRIB, CRELD1, PREB, DNAAF5, MYF6, TIMM10, BCAT2, SLC25A22, NAB1, GGCX, ATP5MG, DLK2, CLCA4, RXRB, GBF1, SIGLEC9, CLPB, MSLN, KEAP1,
FMO3, EHF, GCG, PCYT2, B4GALNT1, FOXJ1, PSMB2, WRAP53, MAN2B1, PLA2G10, WIPI2, PUF60, FJX1, DSCC1, NPHS1, ZNF446, PXMP4, SRP14, SCRIB, GCNT2, ITIH1, NR1H2, KRT2, ECSIT, NCAPD2,
BAIAP2

Low expression (159):
UGGT1, RDH14, RIC8A, BTBD1, WAC, TAF12, ARF4, SULT1B1, DYNC2I1, GCC2, CCNH, ACTR8, ZNF146, KCTD9, ASXL2, SPIDR, GTPBP2, USP8, CTR9, PRPF38B, FBXW7, MICU2, RNF19A, AVL9, VAMP4,
ZNF24, ARIH1, RAP2C, EIF3M, DDX1, ENTPD4, GARS1, ALKBH4, FBXW2, PUM2, RNF4, HSD17B4, YME1L1, RNF103, SRSF6, ACOX3, DYRK1A, MRFAP1L1, TRIP4, CNDP2, AKR7A3, SAP18, SACM1L, PLEK, EIF2S3,
TMEFF1, NECAP1, OSTM1, CHMP7, STX18, TSPAN3, DNAJB9, GMFB, CA5BP1, KDR, RCAN1, DTWD1, RNF14, ZFAND6, NUDT6, RNF111, DPP8, GALK2, PPP5C, CNIH3, YTHDF2, SARAF, PCM1, GTF2A2, HLCS,
COMMD3, FYN, TANK, KIAA0232, KDM3A, ASNS, MTMR6, LARP4, TCF12, ZBTB1, MASP1, IFT88, COPS2, UBXN8, ANKMY1, PDE3B, IPO7, PSMD6, ZNF154, HAUS6, BECN1, MANBA, DCTN5, EID1, EXOSC5,
APPL1, IMP3, IMMT, TGDS, EIF4ENIF1, TRRAP, CIDEC, DCP1A, KAT2B, FAM135A, LARP1, CBLL1, RSAD1, GET1, ATP6V1B2, FKTN, IQGAP2, PLCL2, VPS13C, CDH8, ICE2, UBA3, ANGEL2, WDR33, ATXN7,
PDE8A, PTP4A1, SMC6, TMEM131, COMMD10, IRF5, SRPRA, SLC25A38, PIGG, RHEB, BNIP3L, BET1, LEPROTL1, PLGLA, ZNF747, POLR3C, ZNF75D, MARS1, PPP2CB, USP39, SNAPC3, DNAJC1, SPCS1, CAND1, RBM3,
REPIN1, TAF9, ZNHIT3, PCCA, ABCA11P, EXOC4, NFKBIB, COX5A, TOR1B

Set: HCC1806
disease: primary acantholytic squamous cell carcinoma (Cell Line Ontology, CLO_0003644)
